# ZNF548 (zinc finger protein 548)

Organism: Homo sapiens
Source: ChEA3 tissue library, hematopoietic
Content: genes co-expressed with the factor in samples of this tissue

Co-expressed genes (300):
AC213203.1, AC073072.6, RP11-50D9.4, RP1-169K13.3, RP3-520B18.1, RP11-575G13.3, OR7E100P, TRBV25-1, KCNQ2, RP11-407N17.2, RPEP3, RP11-861E21.3, FUNDC2P4, RPS12P18, RP11-73B2.6, PRORP, TBL2, POMGNT1, HECTD2, CTF2P, PPP1R11P1, MOV10, ADNP2, RP11-1223D19.1, OR7E4P,
RP11-686D22.7, KCTD4, TRAV8-2, CCDC184, RAB9B, RP11-438P9.2, OR13D1, IGHVII-60-1, OR7E10P, OR2X1P, STK24P1, CFAP91, RP11-18B3.3, RP11-810O3.2, BTNL2, C19orf73, ZNF638, RPS12P20, RPL6P21, RP11-378J18.6, OR7E116P, TAF5, PRDM11, H2BC2P, SCN9A,
RP11-804H8.5, CTA-331F8.1, CTD-2593A12.3, MTND2P22, GNRH2, CCDC144A, RP11-442P12.2, COX6CP16, ZNF180, VN1R85P, RP11-1415C14.4, AC004381.6, FTOP1, CRYBB1, ARFGEF3, LGALS9DP, CYFIP2, TPT1P13, CAP2P1, BRD10, LYRM1, RP11-571F15.3, ORC3, ZBTB8A, RP11-885L14.1,
CH17-333M13.1, ARR3, ARL17B, CNGA4, RP11-365H23.1, RP11-680L20.1, SGPP2, RP11-214N15.5, RP11-182I10.1, OR4A6P, ARSI, BAZ1A, AC108938.5, MTFMT, CNST, NACAP6, PHB1P5, CDK4P1, NUDT3, DAGLB, LL0XNC01-116E7.5, CDRT4, TVP23B, ZNF676, GLYATL1P4,
LONP2, SRSF6, LETM2, RP11-430C1.2, VPS33B, PPIAL4C, RP4-738P11.3, RP1-180M12.1, TRGV4, TRIM34, CCDC81, C1DP5, FHIT, ANAPC1, ZNF232, LEP, OR7E5P, ING1, IGHV1OR15-3, SPOPL, RP11-17P16.2, CLMN, AC073900.4, GABRA2, RP11-781M16.1,
AC013474.4, AC004893.10, PDCL3P4, TRIM22, RP11-678L1.1, METTL2B, CD96, XKR4, YWHAQP5, DDX25, NUCLEOLINP1, ETF1P2, AAGAB, HNRNPCL1, CLEC20A, STMND1, SLF2, AASS, PARP1P1, KRT15, STYK1, AC007618.3, RP11-334A14.2, KB-1683C8.1, KLHL23,
IBTK, RMI1, CA6, HAP1, TMEM161B, RP11-457K10.2, ZMYM6, HACD1, ATXN1, RAB41, RP1-34L19.1, RP3-486D24.1, PTGR2, KCTD17, HTR3E, PRKAB1, CTDSPL, SLC51A, RP11-428G5.7, HPN, L3HYPDH, ENOSF1, GSTM3, SSTR2, MDH1B,
ZNF74, RP9, KLHL27, ZNF335, HSPA9P1, DZIP3, DRAXIN, OXLD1, OR3D1P, GPRC5C, USHBP1, TCF23, TTC16, SNTG1, IRGM, PAFAH2, EGFEM1P, MDS2, CCP110, CLCC1, ZGRF1, RP11-382D8.5, RP5-961K14.2, SLC29A4, DDX3Y,
NLRP9P1, KLHL35, WNT8B, ONECUT3, THUMPD1, WDR31, AGPAT1, PPP2R2B, ATF6, PAEP, SEC14L6, TMEM52B, KIF3A, POLR3E, AP5S1, SLC25A12, PANO1, VSIG10, EMCN, ZNF583, RP11-720N19.1, TSLIG3C, SNRPCP10, WTIP, ADAM29,
FLJ42102, NPFFR1, TTLL6, OAS2, RAB39A, ABCB5, MIR9-1HG, PDE4C, TGFBRAP1, CDH17, RP11-1109M24.14, PRR29, ZNF532, ODAPH, FAM13C, LRCH1, AC093698.1, ZDHHC8BP, DNM1P51, RPL23AP89, RP11-492D6.3, RAB42, RP11-219G10.1, CTD-2501B8.5, ZNF843,
TMPRSS4, UEVLD, CYP2B7P, FAM111A, SGK3, RP11-231P20.2, TNRC6A, RP11-144C15.2, GSTCD, NOS2P3, CYP4A11, GABRG3, LAMC3, FGD5P1, HNRNPA1P56, PCDHGB8P, ADH4, TERB1, RBPJP6, EEF1B2P4, TMEM130, PRSS27, BNIP3P40, SCRG1, RP11-10G12.1,
L3MBTL4, LYRM7, FFAR4, HEYL, ZNF969P, GLUD2, AC006195.2, CMB9-22P13.1, SUMO2P13, DFFB, CFTR, VPS54, KSR2, PLA2R1, FBXO8, KANSL1L, DNAJC5B, ZNF655, GFRAL, AC016712.1, TTPAL, PGBD5, AC011742.3, TPT1P6, VEZT
